tripeptide transmembrane transporter activity
Aspergillus nidulans FGSC A4, Gene Ontology annotations

Enables the transfer of a tripeptide, a compound containing three amino acids linked together by peptide bonds, from one side of a membrane to the other.

Identifier: GO:0042937
Parent terms: is a oligopeptide transmembrane transporter activity
Aspect: molecular function
Evidence codes: IBA biological aspect of ancestor

Genes annotated directly (1):
- ANIA_03408 (peptide MFS transporter): enables, IBA
